microRNA set: regulation of calcium import into the mitochondrion (GO:0110097)
Species: Rattus norvegicus
Database: miEAA, GO Annotations indirect mature

microRNAs (1):
- rno-miR-30a-5p
